# MAP kinase activity

Organism: Bos taurus
Source: Gene Ontology annotations
Aspect: molecular function
Evidence codes: IEA electronic annotation

Catalysis of the reaction: protein + ATP = protein phosphate + ADP. This reaction is the phosphorylation of proteins. Mitogen-activated protein kinase; a family of protein kinases that perform a crucial step in relaying signals from the plasma membrane to the nucleus. They are activated by a wide range of proliferation- or differentiation-inducing signals; activation is strong with agonists such as polypeptide growth factors and tumor-promoting phorbol esters, but weak (in most cell backgrounds) by stress stimuli.

Genes annotated directly: enables, IEA (14):
- MAPK4 (mitogen-activated protein kinase 4)
- MAPK9 (mitogen-activated protein kinase 9)
- MAPK12 (mitogen-activated protein kinase 12)
- MAPK10 (mitogen-activated protein kinase 10)
- MAPK3 (mitogen-activated protein kinase 3)
- MAPK11 (mitogen-activated protein kinase 11)
- MAPK1 (mitogen-activated protein kinase 1)
- MAPK6 (mitogen-activated protein kinase 6)
- MAPK15 (mitogen-activated protein kinase 15)
- MAPK7 (mitogen-activated protein kinase 7)
- MAPK13 (mitogen-activated protein kinase 13)
- MAPK8 (mitogen-activated protein kinase 8)
- NLK (nemo like kinase)
- MAPK14 (mitogen-activated protein kinase 14)

Identifier: GO:0004707
Synonyms: ERK1; mitogen activated kinase activity
Parent terms: is a protein serine/threonine kinase activity
Child terms with annotated genes: JUN kinase activity (2)
